Organism: Homo sapiens
Source: Gene Ontology annotations
Aspect: biological process
Evidence codes: IDA direct assay; IMP mutant phenotype

Genes annotated directly (2):
- SIRT1 (sirtuin 1): involved in, IDA PMID:20100829
- KLF15 (KLF transcription factor 15): involved in, IMP PMID:20375365

GO term: negative regulation of peptidyl-lysine acetylation
Any process that stops, prevents or reduces the frequency, rate or extent of peptidyl-lysine acetylation.
Identifier: GO:2000757
Parent terms: is a negative regulation of protein acetylation; is a regulation of peptidyl-lysine acetylation
Regulates: negatively regulates peptidyl-lysine acetylation
